Disease: hereditary spastic paraplegia 31
Species: Caenorhabditis elegans
Database: Alliance of Genome Resources disease annotations
Description: A hereditary spastic paraplegia that has material basis in mutation in the REEP1 gene on chromosome 2p11.
Identifier: DOID:0110782
Synonyms: autosomal dominant spastic paraplegia 31; autosomal dominant spastic paraplegia type 31; SPG31
Parent terms: is a autosomal dominant disease; is a hereditary spastic paraplegia
Evidence codes: IEA electronic annotation

Associated genes (4):
- F56B3.6 (Receptor expression-enhancing protein): implicated via orthology, IEA based on YOP1 (Sce)
- T03F6.6 (Receptor expression-enhancing protein): implicated via orthology, IEA based on YOP1 (Sce)
- T19C3.4 (HVA22/TB2/DP1 family protein): implicated via orthology, IEA based on REEP1 (Hsa), Reep1 (Mmu), ReepA (Dme)
- yop-1 (Receptor expression-enhancing protein): implicated via orthology, IEA based on YOP1 (Sce)
